Compound: Chloroethylclonidine
Species: Homo sapiens
Database: DSigDB
Evidence: ChEMBL activity

Targets (2):
- EHMT2 (euchromatic histone lysine methyltransferase 2): Potency 9466.2 nM
- HIF1A (hypoxia inducible factor 1 subunit alpha): Potency 15848.9 nM
